Relations of Homo sapiens TTC3 in MSigDB transcription factor motif sets, through Pathway Commons

TTC3 has its expression controlled by FOXJ2; MAF; VDR.